Structure: embryo (part 12 of 14)
Species: Mus musculus
Database: Alliance of Genome Resources curated wild-type expression
Identifier: EMAPA:16039
Parent terms: part of mouse; part of conceptus
Child terms with annotated genes: inner cell mass (905); epiblast (183); body cavity or lining (927); embryo endoderm (455); embryo ectoderm (9608); embryo mesoderm (699); primitive streak (356); organ system (15380); branchial arch (1549); tail bud (85); epithelium (5537); mesendoderm (34); connective tissue (2614); organ (14810); embryo mesenchyme (4473); body region (13315)
Aspect: anatomical structure
Further genes annotated only to more specific terms: 9537

Genes expressed here, continued:
- H2-Q4: (TS22, RT-PCR) PMID:18416856; (TS20, RT-PCR) PMID:18416856; 2 more
- Psmc1 (protease (prosome, macropain) 26S subunit, ATPase 1): (TS23, RT-PCR)
- Aamdc: (TS24, RNA in situ) PMID:15226823
- Slc9d1: (TS20, knock-in reporter) PMID:24194600
- Lamb2: (TS16, RT-PCR) PMID:23472759
- Ltbp2 (latent transforming growth factor beta binding protein 2): (TS22, western) PMID:9008713
- Dmwd: (TS15, RNA in situ) PMID:7633444
- Bex3 (brain expressed X-linked 3): (TS11, RT-PCR) PMID:9811942
- Mir431: (TS20, RT-PCR) PMID:39382697; (TS24, RT-PCR) PMID:26138477
- Gcn1: (TS15, RNA in situ) PMID:42093611; (TS15, RNA in situ); 8 more
- Trip6: (TS26, RNA in situ) PMID:10826496; (TS17, RNA in situ) PMID:10826496; 1 more
- Arf4: (TS15, knock-in reporter) PMID:24586199; (TS14, RT-PCR) PMID:24586199
- Cdh1: (TS17, RT-PCR) PMID:11376485; (TS11, RNA in situ) PMID:15673570; 29 more
- Nodal: (TS13, RT-PCR) PMID:9799237; (TS13, knock-in reporter) PMID:11311163; 32 more
- Ceacam10: (TS25, northern) PMID:15901639; (TS21, northern) PMID:15901639; 7 more
- Htr7: (TS20, knock-in reporter) PMID:24194600; (TS23, RT-PCR); 1 more
- Cd59a (CD59a antigen): (TS10, RT-PCR) PMID:11471050; (TS24, RNA in situ) PMID:15226823; 6 more
- Psip1: (TS19, knock-in reporter) PMID:16980622; (TS11, knock-in reporter) PMID:16980622; 2 more
- Pam: (TS19, RNA in situ) PMID:26238476; (TS13, RT-PCR) PMID:12748967
- Kpna4: (TS20, western) PMID:17654710
- Slc4a4: (TS13, RNA in situ) PMID:18973680; (TS11, RNA in situ) PMID:18973680
- Vps41: (TS09, RNA in situ) PMID:22698281; (TS07, RNA in situ) PMID:22698281; 2 more
- Mir9-3: (TS16, RT-PCR) PMID:17597072; (TS17, RNA in situ) PMID:16369549; 1 more
- Eif3f: (TS15, western) PMID:34752747
- Rac1: (TS17, western) PMID:34274973; (TS13, western) PMID:31402636; 1 more
- Calml4: (TS19, RNA in situ) PMID:26238476
- Rad51c: (TS10, northern) PMID:11410366; (TS25, northern) PMID:11410366; 2 more
- Dact2: (TS23, northern) PMID:16881060; (TS20, northern) PMID:16881060; 12 more
- Cdkl3: (TS15, RT-PCR) PMID:18412109; (TS23, RNA in situ) PMID:20347982; 9 more
- Th: (TS20, RT-PCR) PMID:7715703; (TS13, RT-PCR) PMID:7715704; 7 more
- Taf7: (TS15, RT-PCR) PMID:27026076
- Nrcam: (TS20, knock-in reporter) PMID:24194600
- Ltbr: (TS23, RT-PCR); (TS23, northern) PMID:8586432; 3 more
- Tnfrsf26: (TS11, RT-PCR) PMID:22595876
- Man1a: (TS09, northern) PMID:17121831; (TS26, northern) PMID:17121831; 13 more
- Dact3: (TS22, northern) PMID:16881060; (TS06, northern) PMID:16881060; 12 more
- Gata6: (TS17, RT-PCR) PMID:10608869; (TS09, RT-PCR) PMID:24677751; 5 more
- Prkx: (TS22, immunohistochemistry) PMID:15879576; (TS14, RNA in situ) PMID:10729225; 2 more
- Gna14: (TS11, RNA in situ) PMID:18973680; (TS13, RNA in situ) PMID:18973680
- Tnfrsf23: (TS25, northern) PMID:12102730; (TS11, RT-PCR) PMID:22595876; 1 more
- Pdhx: (TS16, northern) PMID:10568747; (TS21, northern) PMID:10568747; 3 more
- Cops3 (COP9 signalosome subunit 3): (TS10, northern) PMID:12972600; (TS23, northern) PMID:12972600; 5 more
- Ccdc186: (TS21, western) PMID:27293546
- Ddx6: (TS13, RNA in situ) PMID:18973680; (TS11, RNA in situ) PMID:18973680; 2 more
- Dhx30: (TS20, knock-in reporter) PMID:24194600
- Mrpl21 (mitochondrial ribosomal protein L21): (TS11, RT-PCR) PMID:9811942; (TS11, RT-PCR) PMID:32987154; 1 more
- Celf2: (TS15, RNA in situ) PMID:27512039; (TS19, RNA in situ) PMID:23468433; 1 more
- Myc: (TS15, RT-PCR) PMID:30256984; (TS17, RNA in situ) PMID:11103939; 24 more
- Musk (muscle, skeletal, receptor tyrosine kinase): (TS20, northern) PMID:7624144
- Ccr5: (TS20, RNase protection) PMID:10479460; (TS23, RT-PCR)
- Brsk2 (BR serine/threonine kinase 2): (TS24, RNA in situ) PMID:15226823
- Apln: (TS17, RNA in situ) PMID:17412318; (TS19, RNA in situ) PMID:17412318; 2 more
- St6gal2: (TS18, RT-PCR) PMID:12966079; (TS25, RT-PCR) PMID:12966079; 1 more
- Gne (glucosamine (UDP-N-acetyl)-2-epimerase/N-acetylmannosamine kinase): (TS17, RT-PCR) PMID:41666193; (TS23, northern) PMID:10103025; 5 more
- Nek7: (TS17, northern) PMID:10964517; (TS25, northern) PMID:10964517; 4 more
- Mepce: (TS09, RT-PCR); (TS20, knock-in reporter) PMID:24194600; 3 more
- Siae: (TS13, northern) PMID:7588067; (TS13, RT-PCR) PMID:8662838; 1 more
- Rpl10: (TS21, RNA in situ) PMID:10234813; (TS16, RNA in situ) PMID:10234813; 2 more
- Galnt10: (TS24, RNA in situ) PMID:11159923; (TS22, RNA in situ) PMID:11159923; 2 more
- Psmc3: (TS23, RNA in situ) PMID:21267068
- Ajap1: (TS20, knock-in reporter) PMID:24194600
- Eln: (TS25, RNase protection) PMID:15900406; (TS22, RNase protection) PMID:15900406; 2 more
- Acsl4: (TS10, northern) PMID:10675551; (TS18, northern) PMID:10675551; 2 more
- Crabp1: (TS09, RT-PCR) PMID:10753524; (TS25, northern) PMID:7528580; 42 more
- Ptp4a3: (TS23, RNA in situ) PMID:21267068
- Sp1 (trans-acting transcription factor 1): (TS21, RNase protection) PMID:9582278; (TS11, RNA in situ) PMID:26384464; 5 more
- Msln: (TS25, northern) PMID:10733593; (TS10, northern) PMID:10733593; 1 more
- Wdr1: (TS11, RT-PCR) PMID:9811942; (TS14, RNA in situ) PMID:29654745; 2 more
- Cyp46a1: (TS10, RT-PCR) PMID:12745259; (TS18, RT-PCR) PMID:12745259; 2 more
- Tmem231: (TS21, western) PMID:22179047
- Zfp326: (TS21, northern) PMID:10798446; (TS22, northern) PMID:10798446; 7 more
- Eya4: (TS20, knock-in reporter) PMID:27626380
- Zfp276: (TS18, northern) PMID:10936049; (TS25, northern) PMID:10936049; 2 more
- Ppp2r5d: (TS10, northern) PMID:15095873; (TS22, northern) PMID:15095873; 3 more
- Wnt10b: (TS24, northern) PMID:8875992; (TS19, northern) PMID:8875992; 12 more
- Drd1: (TS23, RT-PCR)
- Gm29348: (TS15, RT-PCR) PMID:33568816; (TS17, RT-PCR) PMID:33568816; 1 more
- Snca: (TS20, western) PMID:19885730
- Nrg1: (TS26, RNA in situ) PMID:9342050; (TS17, western) PMID:8643489; 4 more
- Calb1: (TS23, RT-PCR)
- Terb1 (telomere repeat binding bouquet formation protein 1): (TS26, RT-PCR) PMID:24413433
- Osr2: (TS10, RT-PCR) PMID:15670784; (TS10, RT-PCR) PMID:23872338; 7 more
- Htatsf1: (TS21, RNA in situ) PMID:16033648
- Foxo1: (TS14, western) PMID:23982205; (TS20, knock-in reporter) PMID:24194600; 1 more
- Flrt3: (TS09, RT-PCR) PMID:18448090
- Fktn: (TS25, northern) PMID:12408965; (TS10, northern) PMID:12408965; 2 more
- Cryzl1 (crystallin zeta like 1): (TS15, RNA in situ) PMID:12466855; (TS20, RT-PCR) PMID:12466854; 2 more
- Dnaaf1: (TS15, RT-PCR) PMID:31107948; (TS13, RT-PCR) PMID:31107948; 1 more
- Timm23: (TS16, knock-in reporter) PMID:19111522; (TS22, knock-in reporter) PMID:19111522
- Bltp1 (bridge-like lipid transfer protein family member 1): (TS20, knock-in reporter) PMID:24194600
- Ppp1r9b: (TS23, RNA in situ) PMID:21267068; (TS20, knock-in reporter) PMID:24194600
- Msh6: (TS10, northern) PMID:8812455; (TS23, RNA in situ) PMID:21267068; 1 more
- Erg: (TS13, RT-PCR) PMID:12466854; (TS13, RT-PCR) PMID:25802403; 7 more
- Smap2: (TS23, RT-PCR) PMID:21574244; (TS10, RT-PCR) PMID:21574244; 3 more
- Kif2c: (TS20, knock-in reporter) PMID:24194600
- Adck5: (TS22, RT-PCR) PMID:17540781
- Ptger1: (TS23, RT-PCR); (TS23, RT-PCR) PMID:14632179; 1 more
- Myl7: (TS15, RT-PCR) PMID:17954558; (TS13, RT-PCR) PMID:9876177
- Frzb: (TS23, northern) PMID:9671940; (TS11, RT-PCR) PMID:15880404; 13 more
- Shc2: (TS20, immunohistochemistry) PMID:21117147
- Mmp21: (TS24, RT-PCR) PMID:14691307; (TS21, RT-PCR) PMID:14691307; 7 more
- Etfb: (TS24, RNA in situ) PMID:15226823
- Mir465c-2: (TS17, RT-PCR) PMID:35677715; (TS11, RT-PCR) PMID:35677715
- Hsf1 (heat shock factor 1): (TS20, knock-in reporter) PMID:24194600; (TS13, western) PMID:11032181
- Eef1e1: (TS22, western) PMID:30250065; (TS11, western) PMID:30250065; 6 more
- Rabepk (Rab9 effector protein with kelch motifs): (TS17, northern) PMID:16847323
- Aurkb: (TS20, western) PMID:32523954; (TS13, RT-PCR) PMID:8647446; 4 more
- Ccna1: (TS13, RT-PCR) PMID:22241836; (TS21, western) PMID:15315760
- Masp1: (TS20, knock-in reporter) PMID:24194600; (TS14, RT-PCR) PMID:20152175; 4 more
- Noto (notochord homeobox): (TS10, RNA in situ) PMID:15533813; (TS09, RNA in situ) PMID:15533813
- Gltp: (TS13, RNA in situ) PMID:18973680; (TS11, RNA in situ) PMID:18973680
- 2810040C05Rik: (TS11, RNA in situ) PMID:18973680; (TS13, RNA in situ) PMID:18973680
- Pygo1: (TS25, northern) PMID:15234002; (TS23, northern) PMID:15234002
- 6430411K18Rik: (TS23, northern) PMID:19194500; (TS18, northern) PMID:19194500; 1 more
- Pign: (TS13, RNA in situ) PMID:18973680; (TS11, RNA in situ) PMID:18973680
- Sav1: (TS18, northern) PMID:11027580; (TS23, northern) PMID:11027580; 2 more
- Fblim1: (TS11, RNA in situ) PMID:18973680; (TS13, RNA in situ) PMID:18973680
- Pnldc1: (TS09, RT-PCR) PMID:27515512; (TS17, RT-PCR) PMID:27515512; 1 more
- Cdk6: (TS21, western) PMID:15315760; (TS21, western) PMID:16678773; 6 more
- C1qtnf9: (TS10, RT-PCR) PMID:18787108; (TS18, RT-PCR) PMID:18787108; 2 more
- Dbnl: (TS23, northern) PMID:10637315; (TS18, northern) PMID:10637315; 2 more
- Tubb2b: (TS23, RT-PCR) PMID:10078553; (TS20, RT-PCR) PMID:10078553; 5 more
- Flvcr2: (TS13, RNA in situ) PMID:22008794
- Prl8a9: (TS20, northern) PMID:10965907; (TS21, northern) PMID:10965907; 6 more
- Ceacam1: (TS24, northern) PMID:2133556; (TS17, RT-PCR) PMID:8896983; 16 more
- Enpp1: (TS19, RNA in situ) PMID:26238476
- Mrpl11: (TS11, RT-PCR) PMID:32987154; (TS13, RT-PCR) PMID:32987154
- Scn11a: (TS23, northern) PMID:10623609; (TS25, northern) PMID:10623609
- H2-DMa: (TS23, RT-PCR)
- Acvr1b: (TS25, RT-PCR) PMID:15342483; (TS09, RNA in situ) PMID:9512518
- Supt20: (TS11, RNA in situ) PMID:23747598
- Cdc14b (CDC14 cell division cycle 14B): (TS11, RNA in situ) PMID:18973680; (TS13, RNA in situ) PMID:18973680
- Hoxa7: (TS19, RNA in situ) PMID:26238476; (TS22, RT-PCR) PMID:28188179; 12 more
- Socs6: (TS15, RT-PCR) PMID:17551791
- Banp: (TS14, RT-PCR) PMID:33230114; (TS12, RT-PCR) PMID:33230114
- Lmnb1: (TS17, RNA in situ) PMID:23166514; (TS11, RT-PCR) PMID:15232008; 6 more
- Trmt112: (TS17, RT-PCR) PMID:22685353; (TS19, RT-PCR) PMID:22685353; 9 more
- Ripply3: (TS13, RT-PCR) PMID:12466854; (TS15, RT-PCR) PMID:12466854
- Il6st: (TS20, knock-in reporter) PMID:24194600; (TS17, RT-PCR) PMID:19538749; 1 more
- Mturn: (TS12, RNA in situ) PMID:22008794; (TS13, RNA in situ) PMID:22008794
- Ppp6r2: (TS20, knock-in reporter) PMID:24194600
- Hap1: (TS21, northern) PMID:10713390; (TS20, northern) PMID:10713390
- Vopp1: (TS20, knock-in reporter) PMID:24194600
- Sftpc (surfactant associated protein C): (TS17, RT-PCR) PMID:28501476
- Or52a5: (TS22, RT-PCR) PMID:10512676
- Numb: (TS20, western) PMID:10551880; (TS20, RNA in situ) PMID:9169836
- Pcolce2: (TS23, northern) PMID:12393877; (TS18, northern) PMID:12393877; 2 more
- H2-Q2 (histocompatibility 2, Q region locus 2): (TS19, RT-PCR) PMID:18416856; (TS20, RT-PCR) PMID:18416856; 2 more
- Ptprs: (TS12, northern) PMID:7529177; (TS22, northern) PMID:7529177; 2 more
- Hoxd1 (homeobox D1): (TS24, northern) PMID:1356009; (TS15, RT-PCR) PMID:33257809; 3 more
- Adamts1: (TS20, RT-PCR) PMID:12466854; (TS11, RT-PCR) PMID:20637190; 3 more
- Stat5b: (TS23, RT-PCR)
- Ranbp1 (RAN binding protein 1): (TS17, RT-PCR) PMID:11804793; (TS22, RT-PCR) PMID:14614146; 2 more
- Klk6: (TS25, northern) PMID:10753908; (TS10, northern) PMID:10753908
- Rtl1: (TS24, RT-PCR) PMID:26138477; (TS20, RT-PCR) PMID:39382697; 13 more
- Sox30: (TS17, RT-PCR) PMID:24810894; (TS17, RT-PCR) PMID:10359848; 3 more
- Slc1a3: (TS20, knock-in reporter) PMID:24194600
- Nrp2 (neuropilin 2): (TS23, northern) PMID:10707970; (TS15, northern) PMID:11891274; 1 more
- Gmfb: (TS10, northern) PMID:11435704; (TS23, northern) PMID:11435704; 3 more
- Atp2b4: (TS20, RNA in situ) PMID:10434059
- Slc22a5: (TS25, RT-PCR) PMID:11010964; (TS23, RT-PCR) PMID:11010964; 2 more
- Gna13: (TS13, RT-PCR) PMID:8999798; (TS09, RT-PCR) PMID:9305907; 4 more
- Hoxc12: (TS17, RT-PCR) PMID:33257809; (TS19, RT-PCR) PMID:28188179; 3 more
- Fam20c: (TS12, RNA in situ) PMID:22008794
- Kdm6a: (TS13, RT-PCR) PMID:28188179; (TS15, RT-PCR) PMID:28188179; 1 more
- Gdi2: (TS10, immunohistochemistry) PMID:35689892; (TS17, western) PMID:35689892; 3 more
- Sh3bgr: (TS26, RT-PCR) PMID:12466854; (TS18, northern) PMID:10640719; 6 more
- Slc35a3: (TS23, RNA in situ) PMID:21267068
- Slc22a2: (TS11, RT-PCR) PMID:11641723
- Ntng2 (netrin G2): (TS19, northern) PMID:11804778; (TS17, northern) PMID:11804778; 2 more
- Duoxa1: (TS25, RT-PCR) PMID:20233719; (TS18, RT-PCR) PMID:20233719; 2 more
- Tlcd5: (TS20, knock-in reporter) PMID:24194600
- Apela: (TS14, RNA in situ) PMID:20153842; (TS10, RNA in situ) PMID:20153842; 5 more
- Cxcl12: (TS24, RT-PCR) PMID:8757135; (TS23, RT-PCR)
- Fmn2: (TS15, northern) PMID:10781961; (TS16, RNA in situ) PMID:10781961; 3 more
- Hgs: (TS25, northern) PMID:7565774; (TS23, northern) PMID:7565774; 6 more
- Spata32: (TS25, RT-PCR) PMID:18621766
- Adrm1: (TS26, immunohistochemistry) PMID:26222436
- Osbpl2: (TS20, RT-PCR) PMID:12215260; (TS10, RT-PCR) PMID:12215260
- Slc40a1: (TS15, RT-PCR) PMID:16787915
- Runx2: (TS20, nuclease S1) PMID:11483356; (TS16, RT-PCR) PMID:15225881; 17 more
- Eif2ak3: (TS14, western) PMID:30655546
- Ubr2: (TS22, northern) PMID:12098698; (TS13, northern) PMID:12098698; 13 more
- Trac: (TS23, RT-PCR)
- Nol12: (TS20, RT-PCR) PMID:16430885; (TS12, RT-PCR) PMID:16430885; 3 more
- Shroom3: (TS20, knock-in reporter) PMID:10589677; (TS20, western) PMID:10589677; 1 more
- Megf6: (TS21, RT-PCR) PMID:30381865
- Rab11b: (TS16, RT-PCR) PMID:15112104; (TS09, RT-PCR) PMID:15112104
- Adamts15: (TS11, RT-PCR) PMID:20637190
- Cyp2c40: (TS25, RT-PCR) PMID:12745259; (TS23, RT-PCR) PMID:12745259
- Eif4e: (TS20, western) PMID:30902983; (TS15, western) PMID:30902983; 3 more
- Ldb1: (TS18, northern) PMID:8918878; (TS23, northern) PMID:8918878; 7 more
- Pmf1: (TS15, RT-PCR) PMID:18583422; (TS13, RT-PCR) PMID:18583422; 1 more
- Pot1a (protection of telomeres 1A): (TS21, knock-in reporter) PMID:16839877; (TS23, RT-PCR) PMID:16839877; 7 more
- Eif3i: (TS23, RNA in situ) PMID:21267068
- Bicc1: (TS23, northern) PMID:12682776; (TS14, RNA in situ) PMID:22008794; 6 more
- Dct: (TS17, RNA in situ) PMID:7536655
- Cct6b: (TS17, RT-PCR) PMID:12383505; (TS22, RT-PCR) PMID:12383505
- Pura: (TS11, RNA in situ) PMID:18973680; (TS13, RNA in situ) PMID:18973680
- Slc2a4: (TS15, RT-PCR) PMID:1765007; (TS11, RT-PCR) PMID:1765007; 3 more
- Chd2: (TS22, RNA in situ) PMID:30277262; (TS20, RNA in situ) PMID:30277262; 2 more
- Nos2: (TS13, RT-PCR) PMID:9144505; (TS23, RT-PCR)
- Foxn1: (TS21, RT-PCR) PMID:7969402; (TS14, RT-PCR) PMID:7969402; 7 more
- Dyrk2 (dual-specificity tyrosine phosphorylation regulated kinase 2): (TS23, northern) PMID:11159515; (TS18, northern) PMID:11159515; 2 more
- Zim2: (TS15, RT-PCR) PMID:15203203
- Tmeff2: (TS18, northern) PMID:10600548; (TS25, northern) PMID:10600548; 1 more
- Amt: (TS19, western) PMID:35727412
- Tnc: (TS20, knock-in reporter) PMID:1383086; (TS17, RNA in situ) PMID:10208749; 5 more
- Zfp60: (TS20, knock-in reporter) PMID:24194600
- Rapgef2 (Rap guanine nucleotide exchange factor (GEF) 2): (TS13, RT-PCR) PMID:17826737; (TS19, western) PMID:17826737; 6 more
- Slc6a1: (TS23, RT-PCR)
- Phc2 (polyhomeotic 2): (TS24, RNA in situ) PMID:15226823
- Tars1: (TS20, RT-PCR) PMID:30902983; (TS19, western) PMID:30902983; 6 more
- Mrps10: (TS11, RT-PCR) PMID:32987154; (TS13, RT-PCR) PMID:32987154
- Opn1sw: (TS23, RT-PCR)
- Cd276 (CD276 antigen): (TS18, RT-PCR) PMID:12906861; (TS23, RT-PCR) PMID:12906861; 3 more
- Cdkn2d: (TS23, northern) PMID:10498883; (TS23, northern) PMID:9244355; 8 more
- Sfn: (TS18, RT-PCR) PMID:21574244; (TS12, RT-PCR) PMID:26334721; 3 more
- F8: (TS15, RT-PCR) PMID:11154109; (TS19, RT-PCR) PMID:11154109; 7 more
- Fkbp5 (FK506 binding protein 5): (TS23, RT-PCR)
- Eras: (TS11, RNA in situ) PMID:26269429
- Gfap (glial fibrillary acidic protein): (TS19, RT-PCR) PMID:11520676; (TS17, RT-PCR) PMID:11520676; 3 more
- Epas1: (TS19, RT-PCR) PMID:10880563; (TS23, RNA in situ) PMID:21267068; 6 more
- Sdhaf2: (TS13, RT-PCR); (TS09, RT-PCR); 1 more
- Tlr4 (toll-like receptor 4): (TS17, RT-PCR) PMID:29330412; (TS19, RT-PCR) PMID:29330412
- Ccdc39: (TS15, RT-PCR) PMID:27340223
- Pik3r1: (TS24, RNA in situ) PMID:15226823
- Pparg: (TS24, northern) PMID:8041794; (TS23, northern) PMID:8041794; 14 more
- Htr5a: (TS23, RT-PCR); (TS17, RT-PCR) PMID:28031476
- Loxl1: (TS20, knock-in reporter) PMID:24194600
- Tmco6: (TS20, knock-in reporter) PMID:24194600
- Adgrb2: (TS20, knock-in reporter) PMID:24194600; (TS11, RT-PCR) PMID:20637190
- Tfg: (TS10, northern) PMID:10092511; (TS18, northern) PMID:10092511; 3 more
- Mtus1 (mitochondrial tumor suppressor 1): (TS11, RT-PCR) PMID:24288149
- Slk: (TS17, western) PMID:24868594; (TS23, northern) PMID:9808774; 5 more
- Pnrc2: (TS11, RNA in situ) PMID:18973680; (TS13, RNA in situ) PMID:18973680
- Osr1: (TS19, RNA in situ) PMID:26238476; (TS19, northern) PMID:10473132
- Sgms2: (TS13, RNA in situ) PMID:22008794
- Kcnab2: (TS23, RT-PCR)
- Pax6: (TS14, RT-PCR) PMID:18061570; (TS09, RT-PCR) PMID:18061570; 21 more
- Lcor: (TS19, western) PMID:29628311
- Dynlt2b: (TS17, RNA in situ) PMID:26238476; (TS19, RNA in situ) PMID:26238476
- Hnf1b: (TS15, RNA in situ) PMID:17609113; (TS11, RT-PCR) PMID:15005571; 2 more
- Emp1: (TS13, RNA in situ) PMID:22008794; (TS19, RT-PCR) PMID:15069704; 1 more
- Myf6: (TS15, RT-PCR) PMID:8950513; (TS15, RT-PCR) PMID:1374351; 5 more
- A530021J07Rik (Riken cDNA A530021J07 gene): (TS17, RNA in situ) PMID:26238476; (TS19, RNA in situ) PMID:26238476
- Hmx1: (TS22, RNA in situ) PMID:11091080; (TS19, RT-PCR) PMID:27287804
- Mrps35: (TS13, RT-PCR) PMID:32987154; (TS11, RT-PCR) PMID:32987154
- Timp1: (TS23, northern) PMID:2120112; (TS25, northern) PMID:2120112; 6 more
- Apc2: (TS16, RNA in situ) PMID:15018807
- Fgf3 (fibroblast growth factor 3): (TS11, northern) PMID:2429320; (TS15, RT-PCR) PMID:8223243; 1 more
- Cacna1h: (TS23, RNA in situ) PMID:12060068; (TS23, northern) PMID:12060068; 1 more
- Epb41l5: (TS11, knock-in reporter) PMID:17507402; (TS11, immunohistochemistry) PMID:17507402
- Pdgfb: (TS18, western) PMID:1324805; (TS20, western) PMID:1324805; 5 more
- Ube2h: (TS23, RT-PCR)
- Tuba1b: (TS12, northern) PMID:3839797; (TS16, northern) PMID:3839797; 2 more
- Thbs2: (TS11, RT-PCR) PMID:20637190
- Nif3l1 (Ngg1 interacting factor 3-like 1 (S. pombe)): (TS25, RT-PCR) PMID:11124544; (TS20, RT-PCR) PMID:11124544; 7 more
- Fgf17 (fibroblast growth factor 17): (TS12, RNA in situ) PMID:19539783; (TS08, RNA in situ) PMID:9651520
- Hyou1: (TS11, RNA in situ) PMID:18973680; (TS13, RNA in situ) PMID:18973680
- Tle2: (TS25, northern) PMID:11486032; (TS15, western) PMID:16002402; 1 more
- Sox6 (SRY (sex determining region Y)-box 6): (TS19, northern) PMID:16462943; (TS18, northern) PMID:10760285; 13 more
- Birc2 (baculoviral IAP repeat-containing 2): (TS12, RT-PCR) PMID:19004856
- Slc15a2: (TS23, RNA in situ) PMID:21267068
- Iars2: (TS23, RNA in situ) PMID:21267068
- Prph (peripherin): (TS23, northern) PMID:7720210
- Chuk (conserved helix-loop-helix ubiquitous kinase): (TS23, northern) PMID:9813230; (TS18, northern) PMID:9813230; 3 more
- Donson: (TS15, RT-PCR) PMID:12466854; (TS13, RT-PCR) PMID:12466854; 2 more
- Sstr3: (TS23, RT-PCR)
- Lemd2 (LEM domain containing 2): (TS13, western) PMID:25790465; (TS17, western) PMID:25790465; 4 more
- Rflna: (TS15, RT-PCR) PMID:20178780; (TS15, RNA in situ) PMID:20178780
- Tead4: (TS16, northern) PMID:8920920; (TS15, RT-PCR) PMID:19289085; 6 more
- Dlk1: (TS15, immunohistochemistry) PMID:20023171; (TS15, RT-PCR) PMID:11168589; 34 more
- Traf4: (TS20, northern) PMID:9507120; (TS21, northern) PMID:9507120; 9 more
- Mrpl33: (TS13, RT-PCR) PMID:32987154; (TS11, RT-PCR) PMID:32987154
- Otulin: (TS20, western) PMID:23708998; (TS17, northern) PMID:23708998; 7 more
- Ahdc1: (TS19, RNA in situ) PMID:25574029
- Efnb1: (TS17, western) PMID:15037550
- Rmi1: (TS15, RT-PCR) PMID:23900276
- Strn3: (TS20, knock-in reporter) PMID:24194600
- Psmb4: (TS23, RNA in situ) PMID:21267068
- Hbp1: (TS22, western) PMID:28107452
- Piezo1: (TS15, RT-PCR) PMID:23479567; (TS23, RT-PCR) PMID:23479567; 2 more
- Igfbpl1: (TS20, RNA in situ) PMID:15939374; (TS23, RNA in situ) PMID:15939374
- Bmp3: (TS25, RT-PCR) PMID:15342483
- Gpx2 (glutathione peroxidase 2): (TS22, RT-PCR) PMID:21323725; (TS24, RT-PCR) PMID:21323725; 12 more
- Lrrc32: (TS19, northern) PMID:8840187; (TS26, northern) PMID:8840187; 7 more
- Disc1: (TS17, western) PMID:15381924; (TS17, immunohistochemistry) PMID:15381924
- Eif4h: (TS18, RT-PCR) PMID:11003705; (TS10, RT-PCR) PMID:11003705; 2 more
- Gata1: (TS09, RT-PCR) PMID:19801444; (TS12, RT-PCR) PMID:10529424; 14 more
- Fosl2: (TS13, RT-PCR) PMID:7700631; (TS20, RT-PCR) PMID:7700631
- Pik3ca: (TS15, RNA in situ) PMID:10196176; (TS25, northern) PMID:10196176; 2 more
- Cpb2: (TS15, RT-PCR) PMID:11154109; (TS20, RT-PCR) PMID:11154109; 6 more
- G3bp2: (TS15, RNA in situ) PMID:9575347; (TS11, RNA in situ) PMID:9575347; 1 more
- Ptpn23: (TS20, western) PMID:19378249; (TS20, RT-PCR) PMID:19378249; 1 more
- Mrpl38: (TS13, RT-PCR) PMID:32987154; (TS11, RT-PCR) PMID:32987154
- Mrps18b (mitochondrial ribosomal protein S18B): (TS11, RT-PCR) PMID:32987154; (TS13, RT-PCR) PMID:32987154
- Mrpl43: (TS13, RT-PCR) PMID:32987154; (TS11, RT-PCR) PMID:32987154
- Msi1: (TS15, RT-PCR) PMID:27026076
- Fxn: (TS20, northern) PMID:9331900; (TS22, northern) PMID:9331900
- Klhl40: (TS25, RT-PCR) PMID:24361185; (TS18, RT-PCR) PMID:24361185; 3 more
- Iqgap1: (TS23, northern) PMID:15457341; (TS25, northern) PMID:15457341; 2 more
- Pag1: (TS20, RT-PCR) PMID:21915273
- Sry: (TS19, RT-PCR) PMID:29042633
- Sesn3: (TS11, RNA in situ) PMID:18973680; (TS13, RNA in situ) PMID:18973680
- Mmp9: (TS11, RT-PCR) PMID:20637190; (TS23, RNase protection) PMID:7493406; 2 more
- Hmcn1: (TS11, RT-PCR) PMID:20637190
- Hoxc9: (TS21, northern) PMID:1723949; (TS17, RT-PCR) PMID:33257809; 16 more
- Papss2: (TS19, RT-PCR) PMID:17436279; (TS20, RT-PCR) PMID:17436279; 1 more
- Slc25a36: (TS11, RNA in situ) PMID:18973680; (TS13, RNA in situ) PMID:18973680; 1 more
- F9: (TS20, RT-PCR) PMID:11154109; (TS19, RT-PCR) PMID:11154109; 3 more
- Eid2: (TS20, western) PMID:14585496; (TS22, western) PMID:14585496; 2 more
- Mmaa: (TS17, RNA in situ) PMID:23022071
- Nkx6-2 (NK6 homeobox 2): (TS15, RNA in situ) PMID:17609113
- Rngtt: (TS23, northern) PMID:9371772; (TS25, northern) PMID:9371772; 2 more
- Cnpy1: (TS13, RNA in situ) PMID:22008794
- Tdh: (TS18, RT-PCR) PMID:15757516; (TS10, RT-PCR) PMID:15757516; 2 more
- Exosc6: (TS11, RT-PCR) PMID:37940010; (TS07, RT-PCR) PMID:37940010; 1 more
- Grk6 (G protein-coupled receptor kinase 6): (TS25, northern) PMID:10506199; (TS10, northern) PMID:10506199; 2 more
- Dock6: (TS19, RNA in situ) PMID:26238476
- Dio3: (TS23, northern) PMID:12399446; (TS25, northern) PMID:12399446; 8 more
- Myog: (TS20, RT-PCR) PMID:1374351; (TS20, RT-PCR) PMID:35149920; 39 more
- Mir34a: (TS15, RNA in situ) PMID:20558326
- Ddx55: (TS15, RT-PCR) PMID:20178780
- Mbnl3: (TS24, northern) PMID:12915312; (TS23, northern) PMID:12915312; 10 more
- Gmfg: (TS15, northern) PMID:16873721; (TS19, northern) PMID:16873721; 2 more
- Zscan21: (TS21, RNase protection) PMID:1284028
- Ctps2: (TS23, RNA in situ) PMID:21267068
- Ppfibp2: (TS19, RT-PCR) PMID:9199242; (TS17, RT-PCR) PMID:9199242; 5 more
- Runx1t1: (TS23, northern) PMID:10022820; (TS18, northern) PMID:10022820; 2 more
- Atp6v0a2: (TS18, RT-PCR) PMID:10702241; (TS19, northern) PMID:9325490; 7 more
- Map2k4: (TS13, western) PMID:9876179; (TS24, RNA in situ) PMID:9876179; 8 more
- Cr1l: (TS23, RT-PCR); (TS11, immunohistochemistry) PMID:10642554; 1 more
- Myo5c (myosin VC): (TS19, RT-PCR) PMID:35149920; (TS22, RT-PCR) PMID:35149920; 6 more
- BE135129: (TS09, RT-PCR) PMID:15112104; (TS16, RT-PCR) PMID:15112104
- Nphp1: (TS10, RT-PCR) PMID:10739664; (TS18, RT-PCR) PMID:10739664; 2 more
- Gstm5 (glutathione S-transferase, mu 5): (TS11, RNA in situ) PMID:18973680; (TS13, RNA in situ) PMID:18973680
- Rnf11: (TS10, northern) PMID:10673045; (TS25, northern) PMID:10673045; 6 more
- Prkag1: (TS19, immunohistochemistry) PMID:22683324
- Pcsk1 (proprotein convertase subtilisin/kexin type 1): (TS14, immunohistochemistry) PMID:15018810; (TS18, immunohistochemistry) PMID:15018810
- Sox15: (TS23, RT-PCR)
- Sspo: (TS11, RT-PCR) PMID:20637190
- Crp: (TS22, RNA in situ) PMID:9030885
- Gria1 (glutamate receptor, ionotropic, AMPA1 (alpha 1)): (TS23, RT-PCR)
- Cd320: (TS16, RT-PCR) PMID:15112104; (TS19, RT-PCR) PMID:23430977; 4 more
- Hc: (TS13, RT-PCR) PMID:23420882; (TS17, RT-PCR) PMID:23420882; 2 more
- Aqp8: (TS12, RT-PCR) PMID:9388476
- Islr: (TS18, northern) PMID:10512678; (TS23, northern) PMID:10512678; 2 more
- Prdm4: (TS13, knock-in reporter) PMID:23918801; (TS14, RNA in situ) PMID:23918801; 6 more
- Araf (Araf proto-oncogene, serine/threonine kinase): (TS23, northern) PMID:10704835; (TS11, northern) PMID:10704835; 11 more
- Arpc1a: (TS13, RNA in situ) PMID:42093611; (TS13, RNA in situ); 3 more
- Tra2b (transformer 2 beta): (TS09, immunohistochemistry) PMID:20190275; (TS20, western) PMID:20190275; 1 more
- Pierce2: (TS11, RNA in situ) PMID:22008794; (TS12, RNA in situ) PMID:22008794; 1 more
- Mir10a: (TS17, RNA in situ) PMID:16369549; (TS15, RNA in situ) PMID:16369549
- F7: (TS19, RT-PCR) PMID:11154109; (TS11, RT-PCR) PMID:11154109; 7 more
- Ncoa1: (TS24, RNA in situ) PMID:15226823; (TS24, RT-PCR) PMID:22982455; 5 more
- Prom2: (TS20, knock-in reporter) PMID:24194600
- Acat1 (acetyl-Coenzyme A acetyltransferase 1): (TS22, RT-PCR) PMID:23988655
- Rere: (TS17, western) PMID:33742727
- Cenpc1: (TS17, RT-PCR) PMID:41666193
- Kdm2a: (TS22, knock-in reporter) PMID:25463925; (TS13, western) PMID:25463925; 12 more
- Cdx1: (TS23, RT-PCR); (TS13, RNA in situ) PMID:7900985; 27 more
- Tob2: (TS26, RNA in situ) PMID:10940559
- Cops2: (TS17, RNA in situ) PMID:10087198; (TS20, northern) PMID:15183309; 11 more
- Asah2: (TS26, RT-PCR) PMID:14557071; (TS15, RT-PCR) PMID:14557071; 1 more
- Tead1: (TS20, immunohistochemistry) PMID:40923763; (TS16, northern) PMID:9169843; 7 more
- A130014H13Rik: (TS19, RNA in situ) PMID:26238476
- Ddc (dopa decarboxylase): (TS13, RT-PCR) PMID:17967881; (TS23, western) PMID:34239874; 2 more
- Ubac1: (TS19, RT-PCR) PMID:26303204; (TS15, RT-PCR) PMID:26303204; 3 more
- Hmox1: (TS20, immunohistochemistry) PMID:37480265; (TS26, immunohistochemistry) PMID:37480265; 3 more
- Urm1: (TS13, RNA in situ) PMID:42093611; (TS13, RNA in situ); 2 more
- Gja1: (TS25, nuclease S1) PMID:2060697; (TS21, nuclease S1) PMID:2060697; 12 more
- Tfpi2: (TS16, northern) PMID:8945635; (TS15, RT-PCR) PMID:18480470; 1 more
- Casp2 (caspase 2): (TS26, RT-PCR); (TS16, RT-PCR); 1 more
- Hoxc4: (TS15, RT-PCR) PMID:33257809; (TS15, RT-PCR) PMID:28188179; 12 more
- Polr1a: (TS09, RT-PCR); (TS11, RT-PCR); 1 more
- Cnot4: (TS24, RNA in situ) PMID:15226823
- Dtl: (TS24, RT-PCR) PMID:17107960; (TS22, RT-PCR) PMID:17107960; 5 more
- Stxbp1: (TS20, knock-in reporter) PMID:24194600; (TS26, western) PMID:10657302; 1 more
- Oas2: (TS19, RT-PCR) PMID:25456137
- Faim: (TS22, northern) PMID:11483211
- Cyp39a1: (TS18, RT-PCR) PMID:12745259; (TS23, RT-PCR) PMID:12745259; 1 more
- Prdm1: (TS19, RNA in situ) PMID:26238476; (TS15, RT-PCR) PMID:22733990; 7 more
- Baz1b: (TS23, northern) PMID:9858827; (TS10, northern) PMID:9858827; 3 more
- Spo11: (TS23, RT-PCR) PMID:10534401; (TS10, RT-PCR) PMID:10534401; 2 more
- Eno2: (TS23, RT-PCR)
- Prpf19 (pre-mRNA processing factor 19): (TS11, RT-PCR) PMID:9811942
- Cer1: (TS11, RNA in situ) PMID:9501024; (TS11, RNA in situ) PMID:10751169; 16 more
- Dnaaf4: (TS13, RT-PCR) PMID:31107948; (TS15, RT-PCR) PMID:31107948; 2 more
- Prkar1b: (TS23, RT-PCR)
- Ogt (O-linked N-acetylglucosamine (GlcNAc) transferase (UDP-N-acetylglucosamine:polypeptide-N-acetylglucosaminyl transferase)): (TS17, RT-PCR) PMID:19538749; (TS10, immunohistochemistry) PMID:37842859
- Nt5c1b: (TS20, knock-in reporter) PMID:24194600
- Mmp1a: (TS17, northern) PMID:11113146; (TS19, RT-PCR) PMID:11113146; 6 more
- Stat6: (TS17, western) PMID:21945076
- Dclk1: (TS18, northern) PMID:10036192; (TS18, northern) PMID:18075264; 9 more
- Plpp1: (TS15, RNA in situ) PMID:12925589
- Rsph3a: (TS13, RNA in situ) PMID:18973680; (TS11, RNA in situ) PMID:18973680
- Nfe2: (TS25, northern) PMID:8887638
- Morc3: (TS15, RNA in situ) PMID:12466855
- Ralgds (ral guanine nucleotide dissociation stimulator): (TS24, RNA in situ) PMID:15226823
- Snord116: (TS15, RT-PCR) PMID:25300248; (TS18, northern) PMID:11007541; 4 more
- Lifr: (TS13, northern) PMID:8621407; (TS23, northern) PMID:8621407; 2 more
- Itm2a: (TS23, northern) PMID:11863357; (TS17, northern) PMID:11863357; 6 more
- Pagr1a (PAXIP1 associated glutamate rich protein 1A): (TS11, RNA in situ) PMID:24633704; (TS12, RNA in situ) PMID:24633704; 1 more
- Trap1a (tumor rejection antigen P1A): (TS13, RNA in situ) PMID:17683524; (TS12, RNA in situ) PMID:22008794
- Atp2a2: (TS23, RNA in situ) PMID:21267068
- Mdh2: (TS22, RNA in situ) PMID:17626619
- Cenpu: (TS10, northern) PMID:15116101; (TS23, northern) PMID:15116101; 3 more
- Tacr3: (TS23, RT-PCR)
- Dzip1l: (TS17, RNA in situ) PMID:29487109
- Casp3: (TS08, immunohistochemistry) PMID:17287250; (TS08, immunohistochemistry) PMID:28387983; 30 more
- Zfp688: (TS13, RNA in situ) PMID:22008794; (TS24, RNA in situ) PMID:15226823
- Igsf9 (immunoglobulin superfamily, member 9): (TS24, RNA in situ) PMID:15226823; (TS17, RT-PCR) PMID:11991715; 5 more
- Ttc9: (TS19, western) PMID:22917536
- Cebpa: (TS21, RT-PCR) PMID:19047629; (TS13, RT-PCR) PMID:27731369; 1 more
- Rab10: (TS11, western) PMID:25860786
- Fbxw11: (TS15, RT-PCR) PMID:26240281
- Zmym2: (TS15, RNA in situ) PMID:42093611; (TS15, RNA in situ); 2 more
- Psap: (TS22, RNA in situ) PMID:7992842; (TS23, RT-PCR); 1 more
- Trhr2: (TS13, RT-PCR) PMID:17849455; (TS09, RT-PCR) PMID:17849455; 1 more
- Cbx3: (TS11, RT-PCR) PMID:11762190; (TS11, RNA in situ) PMID:18973680; 12 more
- Smn1: (TS11, RT-PCR) PMID:19642194; (TS10, northern) PMID:9110173; 8 more
- Pof1b: (TS23, RT-PCR) PMID:17123869; (TS25, RT-PCR) PMID:17123869; 2 more
- Nr6a1: (TS13, RNA in situ) PMID:18973680; (TS13, RNA in situ) PMID:11702949; 9 more
- Pla2g4b: (TS24, RNA in situ) PMID:15226823
- Tac2: (TS23, RT-PCR)
- Sycp3 (synaptonemal complex protein 3): (TS09, RT-PCR) PMID:23293288
- Msr1: (TS17, immunohistochemistry) PMID:15580571; (TS23, RT-PCR)
- Dctn1: (TS17, western) PMID:20360680
- S1pr1: (TS23, RNA in situ) PMID:9226368; (TS11, RT-PCR) PMID:16434032; 12 more
- Smad5: (TS25, northern) PMID:9076683; (TS25, northern) PMID:10079220; 25 more
